# interleukin-17 receptor activity

Organism: Homo sapiens
Source: Harmonizome dataset GO Molecular Function Annotations 2015
Set type: molecular function

Combining with any member of the interleukin-17 family of cytokines and transmitting the signal from one side of the membrane to the other to initiate a change in cell activity. (Gene Ontology, GO_0030368)

Genes (7):
- IL17RA (interleukin 17 receptor A)
- IL17RB (interleukin 17 receptor B)
- IL17RC (interleukin 17 receptor C)
- IL17RD (interleukin 17 receptor D)
- IL17RE (interleukin 17 receptor E)
- IL27RA (interleukin 27 receptor subunit alpha)
- IL6ST (interleukin 6 cytokine family signal transducer)

Link: http://amigo.geneontology.org/amigo/term/GO:0030368
